Organism: Homo sapiens
Source: Enrichr library UK Biobank GWAS v1
Set type: genes mapped to variants associated with a trait
Resource: https://www.ukbiobank.ac.uk/tag/gwas/

Genes (88):
- ABCA1 (ATP binding cassette subfamily A member 1)
- ABCA6 (ATP binding cassette subfamily A member 6)
- ADAMTS17 (ADAM metallopeptidase with thrombospondin type 1 motif 17)
- ADAMTS18 (ADAM metallopeptidase with thrombospondin type 1 motif 18)
- ADAMTS6 (ADAM metallopeptidase with thrombospondin type 1 motif 6)
- ADAMTS8 (ADAM metallopeptidase with thrombospondin type 1 motif 8)
- AFAP1 (actin filament associated protein 1)
- ANGPT1 (angiopoietin 1)
- ANGPT2 (angiopoietin 2)
- ANGPTL7 (angiopoietin like 7)
- ANPEP (alanyl aminopeptidase, membrane)
- ANTXR1 (ANTXR cell adhesion molecule 1)
- ARHGEF12 (Rho guanine nucleotide exchange factor 12)
- ARID5B (AT-rich interaction domain 5B)
- BABAM2 (BRISC and BRCA1 A complex member 2)
- BCAS3 (BCAS3 microtubule associated cell migration factor)
- BRD3 (bromodomain containing 3)
- CAV2 (caveolin 2)
- CDH11 (cadherin 11)
- CHP2 (calcineurin like EF-hand protein 2)
- CKAP5 (cytoskeleton associated protein 5)
- COL4A3 (collagen type IV alpha 3 chain)
- COL5A1 (collagen type V alpha 1 chain)
- COL8A2 (collagen type VIII alpha 2 chain)
- COXFA4 (cytochrome c oxidase associated subunit FA4)
- DGKG (diacylglycerol kinase gamma)
- DPEP1 (dipeptidase 1)
- EFEMP1 (EGF-like fibulin extracellular matrix protein 1)
- EFHC2 (EF-hand domain containing 2)
- EMID1 (EMI domain containing 1)
- FER (FER tyrosine kinase)
- FMNL2 (formin like 2)
- FNDC3B (fibronectin type III domain containing 3B)
- FOLH1 (folate hydrolase 1)
- FOXC1 (forkhead box C1)
- FST (follistatin)
- FYN (FYN proto-oncogene, Src family tyrosine kinase)
- GATD1 (glutamine amidotransferase class 1 domain containing 1)
- GLIS3 (GLIS family zinc finger 3)
- GMDS (GDP-mannose 4,6-dehydratase)
- GPATCH2 (G-patch domain containing 2)
- GPR158 (G protein-coupled receptor 158)
- IBTK (inhibitor of Bruton tyrosine kinase)
- LMO7 (LIM domain 7)
- LMX1B (LIM homeobox transcription factor 1 beta)
- LPP (LIM domain containing preferred translocation partner in lipoma)
- LTBP1 (latent transforming growth factor beta binding protein 1)
- LYN (LYN proto-oncogene, Src family tyrosine kinase)
- LYPLAL1 (lysophospholipase like 1)
- ME3 (malic enzyme 3)
- MINK1 (misshapen like kinase 1)
- MIPOL1 (mirror-image polydactyly 1)
- MOCS2 (molybdenum cofactor synthesis 2)
- MPDZ (multiple PDZ domain crumbs cell polarity complex component)
- MYBPC3 (myosin binding protein C3)
- MYOC (myocilin)
- MYOF (myoferlin)
- NR1H3 (nuclear receptor subfamily 1 group H member 3)
- NUP160 (nucleoporin 160)
- OR10AG1 (olfactory receptor family 10 subfamily AG member 1)
- OR4C12 (olfactory receptor family 4 subfamily C member 12)
- OR4C46 (olfactory receptor family 4 subfamily C member 46)
- PDE7B (phosphodiesterase 7B)
- PEX5 (peroxisomal biogenesis factor 5)
- PKHD1 (PKHD1 ciliary IPT domain containing fibrocystin/polyductin)
- PTPRJ (protein tyrosine phosphatase receptor type J)
- RALGPS1 (Ral GEF with PH domain and SH3 binding motif 1)
- RPLP2 (ribosomal protein lateral stalk subunit P2)
- SEPTIN9 (septin 9)
- SLC25A22 (solute carrier family 25 member 22)
- SLC30A10 (solute carrier family 30 member 10)
- SMAD3 (SMAD family member 3)
- SMC2 (structural maintenance of chromosomes 2)
- SOX2 (SRY-box transcription factor 2)
- SPIN3 (spindlin family member 3)
- ST7L (suppression of tumorigenicity 7 like)
- SYNJ2 (synaptojanin 2)
- TCF4 (transcription factor 4)
- THBS4 (thrombospondin 4)
- TMCO1 (transmembrane and coiled-coil domains 1)
- TRIM48 (tripartite motif containing 48)
- TRIM49B (tripartite motif containing 49B)
- UBQLN2 (ubiquilin 2)
- VPS13C (vacuolar protein sorting 13 homolog C)
- ZFP36L2 (ZFP36 like 2 zinc finger CCCH-type)
- ZNF469 (zinc finger protein 469)
- ZXDA (zinc finger X-linked duplicated A)
- ZXDB (zinc finger X-linked duplicated B)

Gene list: Right intra-ocular pressure Goldmann-correlated 5255 raw
